PhosphoSitePlus Phosphosite-Disease Associations
Organism: Homo sapiens
Source: Harmonizome
Disease-phosphosite associations curated from literature

ATF4, ECT2, EGFR (non-small cell lung cancer)
TP53 (T cell leukemia)
KRT18 (cystic fibrosis; An autosomal recessive disease that is characterized by the buildup of thick, sticky mucus that can damage many organs. (Human Disease Ontology, DOID_1485))
MAPK1 (ventricular tachycardia; hypertrophic cardiomyopathy)
CDCA8, RASSF1, SP1, YAP1 (lung cancer; A respiratory system cancer that is located_in the lung. (Human Disease Ontology, DOID_1324))
CHEK2 (small-cell lung cancer)
CTNNB1 (chronic ulcerative colitis (CUC), ulcerative colitis?associated dysplasia (UCD), colitis-associated cancer (CAC))
NOTCH1, NR3C1 (acute lymphocytic leukemia; A lymphoblastic leukemia that is characterized by over production of lymphoblasts. (Human Disease Ontology, DOID_9952))
MAPT (type 2 diabetes; Alzheimer's disease)
LYN, PIK3R1, PTK2, SRC, SYK, VAV1 (X-linked agammaglobulinaemia)
FSCN1, FYN, PTK2, WWOX (cancer, squamous cell carcinoma)
EGFR, ERBB2, IRS1, SMAD1 (non-small cell lung adenocarcinoma; Type of epithelial lung cancer arising from glandular origin. (Experimental Factor Ontology, EFO_0005288))
RIPK2 (Crohn disease; An intestinal disease that involves inflammation located_in intestine. (Human Disease Ontology, DOID_8778))
AKT1, GSK3B, MTOR, RALA (pancreatic cancer; An endocrine gland cancer located_in the pancreas. (Human Disease Ontology, DOID_1793))
H3C1 (breast adenocarcinoma; A breast carcinoma that originates in the milk ducts and/or lobules (glandular tissue) of the breast. (Human Disease Ontology, DOID_3458))
TRAF2 (Hodgkin's lymphoma; A lymphoma that is marked by the presence of a type of cell called the Reed-Sternberg cell. (Human Disease Ontology, DOID_8567))
EIF4EBP1, MTOR, PTK2, RPS6KB1 (ovarian epithelial carcinoma)
